# UDP-N-acetylglucosamine diphosphorylase activity (GO:0003977)

Organism: Homo sapiens
Source: miEAA, GO Annotations indirect mature

microRNAs (2):
- hsa-miR-155-5p
- hsa-miR-30a-5p
